# positive regulation of activated T cell autonomous cell death (GO:0070241)

Organism: Homo sapiens
Source: miEAA, GO Annotations indirect mature

microRNAs (2):
hsa-miR-22-3p, hsa-miR-335-5p
